# glutamate reuptake

Organism: Rattus norvegicus
Source: Gene Ontology annotations
Aspect: biological process
Evidence codes: ISO sequence orthology

The uptake of L-glutamate by neurons or glial cells. This process leads to inactivation and recycling of neurotransmitters.

Genes annotated directly (2):
- Cln8 (CLN8, transmembrane ER and ERGIC protein): acts upstream of or within, ISO
- Kcnj10 (potassium inwardly-rectifying channel, subfamily J, member 10): acts upstream of or within, ISO

Identifier: GO:0051935
Synonyms: L-glutamate reuptake; L-glutamate uptake involved in synaptic transmission
Parent terms: is a amino acid neurotransmitter reuptake; is a L-glutamate import across plasma membrane
